GO term: ureteric bud development
Species: Danio rerio
Database: Gene Ontology annotations
Description: The process whose specific outcome is the progression of the ureteric bud over time, from its formation to the mature structure.
Identifier: GO:0001657
Parent terms: is a mesonephric tubule development
Child terms with annotated genes: ureteric bud morphogenesis (4)
Aspect: biological process
Evidence codes: ISS sequence or structural similarity

Genes annotated directly (2):
- lhx1a (LIM homeobox 1a): involved in, ISS
- tcf21 (transcription factor 21): involved in, ISS

Further genes annotated to more specific terms (3):
- fgf1a (fibroblast growth factor 1a)
- gdnfa (glial cell derived neurotrophic factor a)
- kif26ba (kinesin family member 26Ba)
